# PMC3726008 F5

Organism: Homo sapiens
Source: Enrichr library PFOCR Pathways 2023
Set type: genes read from a pathway figure of a published paper
Resource: https://pfocr.wikipathways.org/

Genes (29):
APC, BCAT1, CELSR1, CHD8, CSNK1E, CUL1, DAAM1, FZD1, FZD3, FZD6, FZD7, GSK3B, LEF1, LRP5, LRP6, PRKACB, PSEN1, RBX1, RBX1-PS, RHOA, ROCK2, SFRP1, SKP1, SMAD3, TBL1X,
TBL1XR1, TCF7, VANGL2, WNT5A

Study: PMC3726008
